Organism: Pseudomonas aeruginosa PAO1
Source: Gene Ontology annotations
Aspect: molecular function
Evidence codes: IBA biological aspect of ancestor; IEA electronic annotation

Genes annotated directly (1):
- pqsA: enables, IBA

Genes annotated directly: enables, IEA (5):
fadD1 fadD2 PA3860 PA3924 pchD

Further genes annotated to more specific terms (14):
- acsA1
- acsB (acetyl-CoA synthetase)
- alg44 (alginate biosynthesis protein Alg44)
- ambE (protein AmbE)
- atuH (long-chain-acyl-CoA synthetase)
- coaD (phosphopantetheine adenylyltransferase)
- PA1617 (AMP-binding protein)
- PA1997 (acetoacetyl-CoA synthetase)
- PA2555 (AMP-binding protein)
- PA2557 (AMP-binding protein)
- PA3568 (propionyl-CoA synthetase)
- PA4198 (acyl-CoA synthetase)
- sucC
- sucD

GO term: acid-thiol ligase activity
Catalysis of the joining of an acid and a thiol via a carbon-sulfur bond, with the concomitant hydrolysis of the diphosphate bond in ATP or a similar triphosphate.
Identifier: GO:0016878
Parent terms: is a ligase activity, forming carbon-sulfur bonds
Child terms with annotated genes: [citrate (pro-3S)-lyase] ligase activity (1); fatty acid ligase activity (6); CoA-ligase activity (19)
